# lens capsule

Organism: Danio rerio
Source: FishEnrichr library Phenotype GeneRIF Predicted zscore
Set type: genes predicted for the term from their co-expression with genes already linked to it

Genes (76):
- actc2 (actin, alpha, cardiac muscle 2)
- ajuba (ajuba LIM protein)
- akt2 (AKT serine/threonine kinase 2)
- amotl2a (angiomotin like 2a)
- angptl2b (angiopoietin like 2b)
- arf1 (ARF GTPase 1)
- bag3 (BAG cochaperone 3)
- calb2b (calbindin 2b)
- cav1 (caveolin 1)
- ccdc80 (coiled-coil domain containing 80)
- cdh2 (cadherin 2, type 1, N-cadherin (neuronal))
- cmlc1 (cardiac myosin light chain-1)
- col18a1a (collagen type XVIII alpha 1 chain a)
- crabp2b (cellular retinoic acid binding protein 2, b)
- creb3l2 (cAMP responsive element binding protein 3 like 2)
- dtnba (dystrobrevin, beta a)
- dusp6 (dual specificity phosphatase 6)
- ehd1b (EH domain containing 1b)
- ephb4b (eph receptor B4b)
- flncb (filamin C, gamma b (actin binding protein 280))
- fn1a (fibronectin 1a)
- foxc1b (forkhead box C1b)
- gata5 (GATA binding protein 5)
- gpc4 (glypican 4)
- hsp90aa1.1 (heat shock protein 90 alpha family class A member 1, tandem duplicate 1)
- hspb11 (heat shock protein, alpha-crystallin-related, b11)
- hspb7 (heat shock protein family B (small) member 7)
- igf2b (insulin like growth factor 2b)
- il6st (interleukin 6 cytokine family signal transduce)
- itgb1a (integrin subunit beta 1a)
- jam3b (junctional adhesion molecule 3b)
- kank2 (KN motif and ankyrin repeat domains 2)
- kdm6bb (lysine demethylase 6B b)
- krt8 (keratin 8)
- lfng (LFNG O-fucosylpeptide 3-beta-N-acetylglucosaminyltransferase)
- lrrc39 (leucine rich repeat containing 39)
- ltbp3 (latent transforming growth factor beta binding protein 3)
- macf1a (microtubule actin crosslinking factor 1a)
- mbpa (myelin basic protein a)
- mdka (midkine a)
- mmp14b (matrix metallopeptidase 14b (membrane-inserted))
- msna (moesin a)
- mustn1b (musculoskeletal, embryonic nuclear protein 1b)
- mvp (major vault protein)
- myh10 (myosin, heavy chain 10, non-muscle)
- mylk3 (myosin light chain kinase 3)
- myo18ab (myosin XVIIIA b)
- myo1cb (myosin Ic, paralog b)
- myo1ea (myosin IEa)
- nppa (natriuretic peptide A)
- nppb (natriuretic peptide B)
- osr1 (odd-skipped related transcription factor 1)
- pard6gb (par-6 family cell polarity regulator gamma b)
- plod1a (procollagen-lysine, 2-oxoglutarate 5-dioxygenase 1a)
- plxnb2a.1 (plexin b2a, tandem duplicate 1)
- popdc2 (popeye domain cAMP effector 2)
- ppp2r3a (protein phosphatase 2, regulatory subunit B'', alpha)
- rab11a (RAB11a, member RAS oncogene family)
- rock2a (rho-associated, coiled-coil containing protein kinase 2a)
- sec31a (SEC31 homolog A, COPII coat complex component)
- serpinh1b (serpin peptidase inhibitor, clade H (heat shock protein 47), member 1b)
- smad1 (SMAD family member 1)
- sox4a (SRY-box transcription factor 4a)
- stm (starmaker)
- sulf1 (sulfatase 1)
- tbx18 (T-box transcription factor 18)
- tbx5a (T-box transcription factor 5a)
- tgfb3 (transforming growth factor, beta 3)
- tnnt2a (troponin T type 2a (cardiac))
- trim63a (tripartite motif containing 63a)
- trpv4 (transient receptor potential cation channel, subfamily V, member 4)
- unc45b (unc-45 myosin chaperone B)
- wls (Wnt ligand secretion mediator)
- yap1 (Yes1 associated transcriptional regulator)
- zeb1b (zinc finger E-box binding homeobox 1b)
- znf503 (zinc finger protein 503)
